hsa-miR-3182
Homo sapiens, DIANA-TarBase v9

Targets supported by PAR-CLIP (34):
ZNF346, LSM11, KPNA2, SPC24, ADM, ARHGAP11A, NTMT1, PTBP1, NACA, HIPK1, MYH2, COX6B1, HSPA4, HNRNPR, ITGB8, FNDC3B, SACK1D, COPS7B, ZNF121, FOXC1, HNRNPH1, H4C9, BTAF1, EWSR1, DIDO1,
PDIK1L, LBR, FAM184A, UBE2E1, DUSP1, SLC38A2, ZNF502, CDK2AP2, ARRDC3
